# TG(14:0/22:1(13Z)/20:3n6)

Organism: Homo sapiens
Source: Harmonizome dataset HMDB Metabolites of Enzymes
Set type: metabolite
Association: protein-metabolite associations by manual literature curation
Measurement: association by literature curation

Genes (34):
PLB1, LIPA, CES1, LIPC, CD36, CEL, DGAT2, CPT1A, CPT1B, PNLIP, APOC3, PNPLA3, DGAT1, MGLL, CPT2, APOA4, LIPF, SLC27A1, PNPLA4, PNLIPRP2, CETP, APOA5, PNLIPRP1, LIPE, MTTP,
APOB, APOA1, MOGAT3, MOGAT1, MOGAT2, APOE, P4HB, LPL, LIPG

Link: http://www.hmdb.ca/metabolites/HMDB42469
